Organism: Homo sapiens
Source: ChEA3 tissue library, circulatory
Content: genes co-expressed with the factor in samples of this tissue

Co-expressed genes (300):
LHFPL5, ZNF655, SERPINA10, ZNF529, BCLAF3, CDKL5, MKLN1, ZNF37A, NUFIP2, INTS6, CCDC30, GPR155, ATXN7, ZNF621, BMS1P1, GK5, C4BPB, DDHD1, DELEC1, CFL1P1, CTD-2554C21.2, OLA1P3, SMG1, ZNF37BP, KIAA2012,
PTGR2, SHPRH, ZDHHC17, ZNF154, MBD5, ZNF814, GLB1L3, PHC3, PDE6A, FAM47E, SNX13, GOLGA2P5, USP45, HLA-L, HELB, WHAMMP3, B4GALNT2, RP11-455G16.1, PFN1P2, RGMA, EFCAB6, RP11-484L7.2, PCDHA4, CTD-2311M21.2, TIGD1,
ZNF233, STK3, RP11-453N18.1, CYB5R4, SPEF2, DYNAP, TRAPPC3L, NXNL2, WHAMMP2, KMT2C, DGKH, ACSM2A, AC024560.3, IGFL4, VNN3P, N4BP2L2, ADH4, SPATA6L, CFAP69, EPPIN, DMTF1, ZNF44, PRDM5, POU5F2, ASB4,
RP11-9J18.1, TMEM161B, UBN2, ACSBG1, CCDC125, SPDYE5, ASPA, FGF13, TET2, TEX9, BRWD1, RAB21, CAPS2, KLRD1, AKR1B15, NPAP1, KCNJ13, AGO3, RBMS1, ODF2L, EFCAB5, CCDC122, SLC35A3, DPY19L2P2, ZNF431,
NF1, MPV17L, RP11-157K17.5, CCDC171, FAM13B, STK33, AL023806.1, WDFY2, ZNF480, CLN5, ZNF445, GTF2IP7, AC092881.1, PPM1A, ZDHHC15, TPH2, CYP46A1, USP15, ATP10B, KANSL1L, PTBP2, GALR1, ZEB2, MUC20, PCNX4,
RP11-646I6.3, RP11-226E21.4, GADL1, ZNF141, ZNF439, ZNF506, CCDC148, ZNF670-ZNF695, TAS2R64P, TLL2, AP3B2, TERF1, PTAR1, CREBZF, LECT2, RPAP2, KRABD5, KIAA0825, TMC2, CYB5R5, TPTEP1, PUS7L, SREK1, LRRTM2, TMEM236,
UBXN2B, AC008072.1, ZBTB25, LASP1NB, OR11A1, RP11-33B1.1, MAK, MTO1, REV3L, RP11-386I23.1, SMAD2, NPIPB4, UNC80, CCDC66, NUDT16L2P, RP11-203I2.2, BRAF, USF3, KCNV1, OPRM1, BLOC1S6, POLR1HASP, AC073333.1, ZNF605, TTC34,
UTS2B, CLOCK, ZNF347, MTRFR, ZNF562, EYS, ADAM32, C2orf81, AACSP1, CCDC83, SLC25A36, POLK, HTN1, ZNF788P, ADCY2, RP11-504P24.3, TAS2R30, TAOK1, RP11-153M7.3, SPDYE16, ZNF546, NPIPB5, EFHC1, GABPB2, ASH1L,
ZNF470, SMC5, ARHGAP5, ANKRD20A19P, SAMD8, ZC3H11D, ALG11, TMEM45A, PEAK1, SSBP2, JAK2, SLC25A16, KLF8, ERVW-1, TUT4, ARID1B, CCDC91, AP000769.1, FTO, RP11-308D16.2, ZNF440, AP002962.1, SYT15, NOPCHAP1, SCAF11,
RGSL1, ACADSB, RBM12B, CECR7, ZNF736, ZNF519, ZSCAN30, CD180, CHP2, ZBTB44, ZNF224, HELZ, VMP1, IFNW1, ACSM2B, ANKLE1, APOL4, RP5-1063M23.3, PCNX1, FAR2P2, CLMN, GPATCH2L, KCNB1, ZNF587B, PLEKHA5,
SHOC1, PPP5D1P, MAGI2, TCEANC2, ZNF441, DNAJC24, TMEM116, EFCAB13, PATL2, ZNF667, THAP6, RNPC3, ZBTB37, INO80D, UGT1A1, NPIPB9, LPP, ZNF283, UNC13C, SHC4, SULT1C5P, ZNF780A, MON2, XRCC2, SZT2,
LINC02898, ATAD2B, MED13, TBL1XR1, ZNF791, SERINC5, LRCH3, DLEU1, ARID2, RBAK, SYN3, ZNF280D, HECTD2, SCAND2P, RP11-749H20.3, CBLB, ZNF680, RP11-307A17.2, L2HGDH, KLF9, PGAP1, POU2F1, C8orf34, NEDD4, ZNF780B

Transcription factor: MYSM1 (Myb like, SWIRM and MPN domains 1)
